Organism: Rattus norvegicus
Source: miEAA, GO Annotations indirect mature

microRNAs (2):
rno-miR-676, rno-miR-29a-3p

microRNA set: negative regulation of mitochondrial membrane permeability (GO:0035795)
